Set: abnormality of the ankles
Species: Homo sapiens
Database: Harmonizome dataset GWASdb SNP-Phenotype Associations
Link: http://jjwanglab.org/gwasdb/gwasdb2/gwasdb2/go_trait/HP:0003028
Set type: phenotype
Association: gene-phenotype associations by manual GWAS curation
Measurement: genetic association by data aggregation from genome-wide association and other genetic association studies

Genes (13):
- CDKN2B-AS1 (CDKN2B and CDKN2A antisense cis and trans regulatory RNA 1)
- ANK1 (ankyrin 1)
- FSTL5 (follistatin like 5)
- UBR2 (ubiquitin protein ligase E3 component n-recognin 2)
- CDKN2B (cyclin dependent kinase inhibitor 2B)
- AHCTF1 (AT-hook containing transcription factor 1)
- GRIK2 (glutamate ionotropic receptor kainate type subunit 2)
- LINC00578 (long independently transcribed non-coding RNA 578)
- LGI1 (leucine rich glioma inactivated 1)
- CCDC38 (coiled-coil domain containing 38)
- IDE (insulin degrading enzyme)
- DAB2IP (DAB2 interacting protein)
- GRAMD1C (GRAM domain containing 1C)
